SMARCAL1 (Homo sapiens): relations recorded in MSigDB transcription factor motif sets

SMARCAL1 has its expression controlled by MEF2A; REPIN1.